# DNA cytosine deamination

Organism: Macaca mulatta
Source: Gene Ontology annotations
Aspect: biological process
Evidence codes: IBA biological aspect of ancestor; IDA direct assay; IEA electronic annotation

The removal of an amino group from a cytosine residue in DNA, forming a uracil residue.

Genes annotated directly (6):
- AICDA (activation induced cytidine deaminase): involved in, IBA
- APOBEC3A (apolipoprotein B mRNA editing enzyme catalytic subunit 3A): involved in, IBA
- APOBEC3B (apolipoprotein B mRNA editing enzyme catalytic subunit 3B): involved in, IBA
- APOBEC3G (apolipoprotein B mRNA editing enzyme catalytic subunit 3G): involved in, IEA; IBA
- APOBEC3H (apolipoprotein B mRNA editing enzyme catalytic subunit 3H): involved in, IDA PMID:16571802; IBA; IEA
- CDADC1 (cytidine and dCMP deaminase domain containing 1): involved in, IEA

Identifier: GO:0070383
Parent terms: is a DNA deamination
